Small intestinal stem cell, Small intestinal crypt
Homo sapiens, CellMarker 2.0

Cell Ontology: CL:0000034
Papers: Doublecortin and CaM kinase-like-1 and leucine-rich-repeat-containing G-protein-coupled receptor mark quiescent and cycling intestinal stem cells, respectively. Stem cells (Dayton, Ohio) 2009 (PMID 19676123)
Tissue: Small intestinal crypt
Condition: normal

Marker genes (1):
- DCAMKL-1: experiment (PMID 19676123)
